# General transcription factor IIF complex subunits (GTF2F)

Organism: Homo sapiens
Source: HGNC gene groups

Transcription factor IIF (TFIIF) is one of several general transcription factors that make up the RNA polymerase II preinitiation complex.Transcription factor IIF is encoded by the GTF2F1, GTF2F2, and GTF2F2L genes.TFIIF binds to RNA Polymerase II when the enzyme is already unbound to any other transcription factor, thus avoiding it from contacting DNA outside the promoter. Furthermore, TFIIF stabilizes the RNA polymerase II while it's contacting TBP and TFIIB. References: PMID:24550488.

Members (2):
- GTF2F2 (general transcription factor IIF subunit 2)
- GTF2F1 (general transcription factor IIF subunit 1)

Identifier: HGNC group 1750
Parent terms: subgroup of General transcription factors (GTF)
